# UGUGAUG

Organism: Arabidopsis thaliana
Source: miEAA, miRBase Seed family mature

microRNAs (1):
- ath-miR8177
